# abnormal pituitary secretion

Organism: Mus musculus (genes given as human orthologs)
Source: Harmonizome dataset MPO Gene-Phenotype Associations
Set type: phenotype
Association: gene-phenotype associations from phenotyping studies of knockout mice
Measurement: association by various assays depending on phenotype

anomaly in the production and/or release of biologically active substances from pituitary tissue (Mammalian Phenotype Ontology, MP_0001746)

Genes (12):
- APOE (apolipoprotein E)
- ARNT2 (aryl hydrocarbon receptor nuclear translocator 2)
- EGR1 (early growth response 1)
- GAL (galanin and GMAP prepropeptide)
- GSX1 (GS homeobox 1)
- KALRN (kalirin RhoGEF kinase)
- OTX1 (orthodenticle homeobox 1)
- PRL (prolactin)
- PROP1 (PROP paired-like homeobox 1)
- RASGRF1 (Ras protein specific guanine nucleotide releasing factor 1)
- SLC6A3 (solute carrier family 6 member 3)
- SYTL4 (synaptotagmin like 4)

Link: http://www.informatics.jax.org/searches/Phat.cgi?id=MP:0001746
